vitamin K metabolic pathway
Rattus norvegicus, Rat Genome Database Pathway Ontology annotations

Those metabolic reactions involving vitamin K - a fat-soluble vitamin which represents a group of related compounds. The K1 form is found in plants; other forms are synthesized by bacteria, including species present in the microflora of the human gut. Vitamin K is an essential cofactor in the modification reaction of vitamin K-dependent proteins.

Identifier: PW:0001016
Parent terms: is a fat-soluble vitamin metabolic pathway
Child terms with annotated genes: vitamin K cycle pathway (2)
Evidence codes: ISO sequence orthology

Genes annotated directly: ISO from SMPDB (4):
Nqo1 Ggcx F2 Vkorc1
